neuron fate specification
Bos taurus, Gene Ontology annotations

The process in which a cell becomes capable of differentiating autonomously into a neuron in an environment that is neutral with respect to the developmental pathway. Upon specification, the cell fate can be reversed.

Identifier: GO:0048665
Parent terms: is a cell fate specification; part of neuron fate commitment
Child terms with annotated genes: spinal cord motor neuron cell fate specification (3)
Aspect: biological process
Evidence codes: IEA electronic annotation

Genes annotated directly: involved in, IEA (7):
- ASCL1 (achaete-scute family bHLH transcription factor 1)
- POU4F1 (POU class 4 homeobox 1)
- ISL2 (ISL LIM homeobox 2)
- ISL1 (ISL LIM homeobox 1)
- MYT1L (myelin transcription factor 1 like)
- PRDM12 (PR/SET domain 12)
- DLL1 (delta like canonical Notch ligand 1)

Further genes annotated to more specific terms (3):
- A0A3Q1M683
- LMO4 (LIM domain only 4)
- MNX1 (motor neuron and pancreas homeobox 1)
